GO term: cellular response to progesterone stimulus
Species: Macaca mulatta
Database: Gene Ontology annotations
Description: Any process that results in a change in state or activity of a cell (in terms of movement, secretion, enzyme production, gene expression, etc.) as a result of a progesterone stimulus.
Identifier: GO:0071393
Parent terms: is a response to progesterone; is a cellular response to steroid hormone stimulus; is a cellular response to ketone
Aspect: biological process
Evidence codes: IEA electronic annotation

Genes annotated directly (1):
- VPS54 (VPS54 subunit of GARP complex): involved in, IEA
